# CDYL

Organism: Homo sapiens
Source: Harmonizome dataset Pathway Commons Protein-Protein Interactions
Set type: interacting protein
Association: protein-protein associations from low-throughput or high-throughput protein-protein interaction data
Measurement: association by data aggregation

chromodomain protein, Y-like. Chromodomain Y is a primate-specific Y-chromosomal gene family expressed exclusively in the testis and implicated in infertility. Although the Y-linked genes are testis-specific, this autosomal gene is ubiquitously expressed. The Y-linked genes arose by retrotransposition of an mRNA from this gene, followed by amplification of the retroposed gene. Proteins encoded by this gene superfamily possess a chromodomain, a motif implicated in chromatin binding and gene suppression, and a catalytic domain believed to be involved in histone acetylation. Multiple proteins are encoded by transcript variants of this gene. [provided by RefSeq, Jul 2008] (NCBI Entrez Gene Database, 9425)

Genes (216):
ACADM, ACTC1, ACTG1, ACTL6A, ADH5, ADIPOR1, ADNP, AFAP1, AKAP8, ANXA2, APPL1, ARID4A, ARID4B, ARID5B, ATP5MF, BBX, BCL11A, BCL11B, BEND3, BRMS1, BRMS1L, CAD, CALM1, CAMK2D, CAVIN1,
CAVIN3, CBFB, CBX1, CDK2AP1, CDK2AP2, CHCHD3, CHD3, CHD4, CKAP4, CLTC, CSNK2A1, CSNK2B, CTBP1, CTNND1, CTPS1, CYC1, DDB1, DDX17, DHRS7, DHX36, DNAJA1, DNAJB11, DNAJB12, DNTTIP1, ECSIT,
EEF1G, EHMT1, EHMT2, EMSY, EP400, ERBIN, ERC1, ESD, ETV3, EZH2, FHL2, FLNA, FN1, FOSL1, FOXP1, GANAB, GATAD1, GATAD2A, GATAD2B, GSE1, H3C2, HDAC1, HDAC2, HDIP1, HECW2,
HMG20A, HMG20B, HNRNPUL1, HSPA1B, HSPB1, HTRA1, IDH2, IGF2BP3, IKZF1, IKZF2, ING1, ING2, IPO5, KDM1A, KDM5A, KPNA1, KPNA3, KPNA4, KPNA6, KRT10, LGALS1, LMNA, MAPKAP1, MAX, MBD2,
MBD3, MIDEAS, MIER1, MIER2, MIER3, MLST8, MRPL53, MTA1, MTA2, MTA3, MTOR, MYC, MZT2B, NABP2, NARS1, NDUFAF3, NDUFS2, NONO, NRF1, NUCLEOLIN, NUP93, OPA1, P3H1, PDLIM7, PFDN2,
PFDN5, PFDN6, PHF12, PHF21A, PHLDB2, PRPF6, PRR5, PSMD2, PWWP2A, QPCTL, RARS1, RB1, RBBP4, RBBP7, RBMS2, RBPJ, RCN1, RCOR1, RCOR2, RCOR3, RERE, REST, RFC4, RICTOR, RIF1,
RNF130, RPL13, RPS18, RPS27L, RPS3A, RPS9, RREB1, RUNX1, SAP130, SAP30, SAP30L, SDF2L1, SERPINH1, SETDB1, SH3BP4, SIN3A, SIN3B, SINHCAF, SMARCA4, SMARCB1, SMC4, SMTN, SNRNP70, SRP9, SRRM2,
SSBP1, SSR1, SUDS3, SUZ12, TBL1XR1, TCF12, TF, TFAM, TIA1, TKT, TNRC18, TP53, TRERF1, TRIM21, TRMT61A, TSN, TUBA1A, TUBA4A, TUBB, TXN, TXNDC5, UBA52, UBC, VBP1, WDR5,
WIZ, YBX1, ZBTB2, ZMYM2, ZMYM3, ZMYND8, ZNF217, ZNF24, ZNF512B, ZNF516, ZNF521, ZNF592, ZNF609, ZNF644, ZNF687, ZNF827

Link: http://www.ncbi.nlm.nih.gov/gene/9425
